Pathway: Rosiglitazone Metabolism Pathway
Species: Homo sapiens
Database: PathWhiz, Enrichment Map gene sets
Identifier: PW000629

Genes (3):
- CYP2C8 (cytochrome P450 family 2 subfamily C member 8)
- CYP2C9 (cytochrome P450 family 2 subfamily C member 9)
- SLCO1B1 (solute carrier organic anion transporter family member 1B1)
